Phenotype: mesothoracic leg sensillum
Species: Drosophila melanogaster
Database: FlyBase phenotype annotations (phenotypic class, or the anatomical structure affected)
Description: Any sensillum (FBbt:00007152) that is part of some mesothoracic leg (FBbt:00004685).
Identifier: FBbt:00004362
Parent terms: is a leg sensillum; is a adult mesothoracic sensillum; part of mesothoracic leg
Child terms with annotated genes: mesothoracic leg taste bristle (1); mesothoracic coxal trichoid sensillum (1); mesothoracic leg mechanosensory bristle (21)

Genes whose perturbation gives this phenotype (7):
- N (Notch): N<spl-1> PMID:28305529
- y (yellow): y<vs3> PMID:9738883; y<mws1> PMID:9738883; y<vs1> PMID:9738883; 14 more
- Vang (Van Gogh): Vang<stbm-6> PMID:9463361
- klu (klumpfuss): klu<212lR51C> PMID:9272953
- ac (achaete): ac<1> (ectopic) PMID:28305529; ac<2> (ectopic) PMID:28305529; ac<3> PMID:28305529
- sc (scute): sc<Act5C.PS> PMID:7789260; sc<10-1> PMID:28305529
- Poxn (Pox neuro): Poxn<68> PMID:9183748; Poxn<70> PMID:9183748

Further genes annotated to more specific terms (18):
- Abd-B (Abdominal B)
- amos (absent MD neurons and olfactory sensilla)
- ci (cubitus interruptus)
- dachs (dachs)
- en (engrailed)
- fu (fused)
- Gug (Grunge)
- hh (hedgehog)
- hry (hairy)
- hth (homothorax)
- l(1)63 (lethal (1) 63)
- ptc (patched)
- pyd (polychaetoid)
- sgg (shaggy)
- shi (shibire)
- tsh (teashirt)
- Ubx (Ultrabithorax)
- wg (wingless)
